Compound: ILORASERTIB
Species: Homo sapiens
Database: DGIdb

Targets (105):
- ABL1 (ABL proto-oncogene 1, non-receptor tyrosine kinase): DTC
- ACVR1 (activin A receptor type 1): DTC
- ALK (ALK receptor tyrosine kinase): DTC
- AURKA (aurora kinase A): inhibitor; ChEMBL, DTC, GuideToPharmacology, TTD
- AURKB (aurora kinase B): inhibitor; ChEMBL, DTC, GuideToPharmacology, TTD
- AURKC (aurora kinase C): inhibitor; ChEMBL, GuideToPharmacology, TTD
- AXL (AXL receptor tyrosine kinase): DTC
- BLK (BLK proto-oncogene, Src family tyrosine kinase): inhibitor; ChEMBL, DTC
- BRSK1 (BR serine/threonine kinase 1): DTC
- BTK (Bruton tyrosine kinase): DTC
- CAMK1 (calcium/calmodulin dependent protein kinase I): DTC
- CAMK1D (calcium/calmodulin dependent protein kinase ID): DTC
- CAMK2B (calcium/calmodulin dependent protein kinase II beta): DTC
- CAMK2D (calcium/calmodulin dependent protein kinase II delta): DTC
- CAMK2G (calcium/calmodulin dependent protein kinase II gamma): DTC
- CDK8 (cyclin dependent kinase 8): DTC
- CDKN2A (cyclin dependent kinase inhibitor 2A): CGI
- CHEK2 (checkpoint kinase 2): DTC
- CLK4 (CDC like kinase 4): DTC
- CSF1R (colony stimulating factor 1 receptor): inhibitor; DTC, GuideToPharmacology
- CSNK1D (casein kinase 1 delta): DTC
- CSNK1G1 (casein kinase 1 gamma 1): DTC
- CSNK1G2 (casein kinase 1 gamma 2): DTC
- EGFR (epidermal growth factor receptor): DTC
- EPHA2 (EPH receptor A2): DTC
- ERBB2 (erb-b2 receptor tyrosine kinase 2): DTC
- ERBB4 (erb-b2 receptor tyrosine kinase 4): DTC
- FER (FER tyrosine kinase): DTC
- FGFR1 (fibroblast growth factor receptor 1): DTC
- FGFR3 (fibroblast growth factor receptor 3): DTC
- FGR (FGR proto-oncogene, Src family tyrosine kinase): inhibitor; ChEMBL
- FLT1 (fms related receptor tyrosine kinase 1): inhibitor; ChEMBL, DTC, GuideToPharmacology
- FLT3 (fms related receptor tyrosine kinase 3): inhibitor; DTC, GuideToPharmacology
- FLT4 (fms related receptor tyrosine kinase 4): inhibitor; ChEMBL, DTC, GuideToPharmacology
- FRK (fyn related Src family tyrosine kinase): inhibitor; ChEMBL, DTC
- FYN (FYN proto-oncogene, Src family tyrosine kinase): inhibitor; ChEMBL, DTC
- HCK (HCK proto-oncogene, Src family tyrosine kinase): inhibitor; ChEMBL
- HIPK2 (homeodomain interacting protein kinase 2): DTC
- HIPK4 (homeodomain interacting protein kinase 4): DTC
- IGF1R (insulin like growth factor 1 receptor): DTC
- IKBKE (inhibitor of nuclear factor kappa B kinase subunit epsilon): DTC
- INSR (insulin receptor): DTC
- IRAK1 (interleukin 1 receptor associated kinase 1): DTC
- IRAK4 (interleukin 1 receptor associated kinase 4): DTC
- ITK (IL2 inducible T cell kinase): DTC
- JAK2 (Janus kinase 2): DTC
- KDR (kinase insert domain receptor): inhibitor; ChEMBL, DTC, GuideToPharmacology
- KIT (KIT proto-oncogene, receptor tyrosine kinase): inhibitor; DTC, GuideToPharmacology
- LCK (LCK proto-oncogene, Src family tyrosine kinase): inhibitor; ChEMBL, DTC
- LIMK1 (LIM domain kinase 1): DTC
- LRRK2 (leucine rich repeat kinase 2): DTC
- LTK (leukocyte receptor tyrosine kinase): DTC
- LYN (LYN proto-oncogene, Src family tyrosine kinase): inhibitor; ChEMBL, DTC
- MAP2K1 (mitogen-activated protein kinase kinase 1): DTC
- MAP2K2 (mitogen-activated protein kinase kinase 2): DTC
- MAP3K20 (mitogen-activated protein kinase kinase kinase 20): DTC
- MAP4K2 (mitogen-activated protein kinase kinase kinase kinase 2): DTC
- MAP4K4 (mitogen-activated protein kinase kinase kinase kinase 4): DTC
- MAPK13 (mitogen-activated protein kinase 13): DTC
- MAPK14 (mitogen-activated protein kinase 14): DTC
- MARK2 (microtubule affinity regulating kinase 2): DTC
- MARK3 (microtubule affinity regulating kinase 3): DTC
- MATK (megakaryocyte-associated tyrosine kinase): DTC
- MELK (maternal embryonic leucine zipper kinase): DTC
- MET (MET proto-oncogene, receptor tyrosine kinase): DTC
- MINK1 (misshapen like kinase 1): DTC
- MKNK2 (MAPK interacting serine/threonine kinase 2): DTC
- MST1R (macrophage stimulating 1 receptor): DTC
- NEK2 (NIMA related kinase 2): DTC
- NEK4 (NIMA related kinase 4): DTC
- NTRK1 (neurotrophic receptor tyrosine kinase 1): DTC
- NTRK2 (neurotrophic receptor tyrosine kinase 2): DTC
- NTRK3 (neurotrophic receptor tyrosine kinase 3): DTC
- PAK1 (p21 (RAC1) activated kinase 1): DTC
- PDGFRA (platelet derived growth factor receptor alpha): inhibitor; ChEMBL, DTC, GuideToPharmacology
- PDGFRB (platelet derived growth factor receptor beta): inhibitor; ChEMBL, DTC, GuideToPharmacology
- PDPK1 (3-phosphoinositide dependent protein kinase 1): DTC
- PKN2 (protein kinase N2): DTC
- PLK4 (polo like kinase 4): DTC
- PRKAA1 (protein kinase AMP-activated catalytic subunit alpha 1): DTC
- PRKCD (protein kinase C delta): DTC
- PRKCI (protein kinase C iota): DTC
- PRKD2 (protein kinase D2): DTC
- PRKD3 (protein kinase D3): DTC
- PTK2 (protein tyrosine kinase 2): DTC
- PTK2B (protein tyrosine kinase 2 beta): DTC
- RET (ret proto-oncogene): DTC
- ROCK1 (Rho associated coiled-coil containing protein kinase 1): DTC
- ROCK2 (Rho associated coiled-coil containing protein kinase 2): DTC
- ROS1 (ROS proto-oncogene 1, receptor tyrosine kinase): DTC
- RPS6KA3 (ribosomal protein S6 kinase A3): DTC
- RPS6KA5 (ribosomal protein S6 kinase A5): DTC
- RPS6KB1 (ribosomal protein S6 kinase B1): DTC
- SGK2 (serum/glucocorticoid regulated kinase 2): DTC
- SLK (STE20 like kinase): DTC
- SRC (SRC proto-oncogene, non-receptor tyrosine kinase): inhibitor; ChEMBL, DTC
- SRMS (src-related kinase lacking C-terminal regulatory tyrosine and N-terminal myristylation sites): inhibitor; ChEMBL, DTC
- STK17A (serine/threonine kinase 17a): DTC
- STK3 (serine/threonine kinase 3): DTC
- SYK (spleen associated tyrosine kinase): DTC
- TAOK1 (TAO kinase 1): DTC
- TNK2 (tyrosine kinase non receptor 2): DTC
- TYK2 (tyrosine kinase 2): DTC
- TYRO3 (TYRO3 protein tyrosine kinase): DTC
- YES1 (YES proto-oncogene 1, Src family tyrosine kinase): inhibitor; ChEMBL
